Organism: Homo sapiens
Source: ChEA3 tissue library, heart
Content: genes co-expressed with the factor in samples of this tissue

Co-expressed genes (300):
SSC4D, CRABP2, KIF21B, GPRIN2, IGLON5, SLC35F3, HMX1, OR52A1, LMTK3, TAGLN3, EFNA2, LSR, CAMSAP3, ARHGAP40, CDC42BPG, HMGA1, NOTUM, PLPPR3, RP11-554D14.4, WNT8A, TMEFF1, RAB38, CRYGN, LPAR2, HAPLN4,
TMPRSS11E, INAVA, KRT16P1, CERS1, SLC32A1, EVX1, MSGN1, TBXT, GAD1, ANO9, LHX1, PBX4, SPATA16, GAL, GAPDHP37, SACK1H, ESPNP, LLNLF-173C4.2, KCNF1, SOX14, COL9A2, PYDC1, RAX, SPANXC, MEIS3,
BARX1, MACROH2A2, ENO1, MIXL1, ENO2, DLL3, TBX6, KREMEN2, GPR143, PKP3, SFN, SEMG1, WDR86, WNT3A, GRM4, MAGEB17, HPDL, ATP4A, TUBB2B, MAGEB3, JPH3, SHISAL2B, ADCY8, CDX4, CLDN6,
CHRNA3, NCAN, FSCN1, NECAB2, ST14, CER1, KRT16P3, FBN3, KIFC1, LGALS7B, GAPDHP46, SNCB, SP5, RP11-44N17.1, KCNG1, KRT75, TNS4, GAPDHP63, ZIC2, RPS6KA1, GRHL3, GAPDHP44, KCNQ2, CLDN3, HLA-G,
C1orf94, PSRC1, PCDHA11, B4GALNT4, CDC20, GPC2, KRT16P2, PRR23D1, SPINT1, KIF5C, VAX1, LMNB1, CD164L2, EOMES, BCL2L12, KCNK5, RPLP0, RTBDN, FOXA3, CNTFR, RP11-554D14.2, PTPRN, TLX3, B3GAT1, DKK4,
MYBL2, RCOR2, PRSS8, CHRNA9, RESP18, KDF1, CHGA, TMPRSS2, VGF, TEKT2, NUDT10, DENND1C, TCERG1L, RAB25, LIG1, TUBB, ZAP70, TEDC2, FBL, GDF1, APLNR, TUBB2A, LMNB2, CCNE1, KRT19,
GAPDHP29, SYNDIG1L, KCNN1, MDFI, SPMIP5, RPS2, GALNT14, CNIH2, PRKCZ, PCDHA13, MEPE, ITM2C, CLMB, NUDT15, TUBB8P6, CRMP1, GH2, NR5A1, CRB3, C7orf57, TCF3, DHRS13, GLIPR1L1, MESP2, RAB19,
HMGB3, PROKR1, PYY, PADI3, GAL3ST1, CELSR3, REM2, ART5, NIPSNAP1, LHFPL1, PAX1, SULT4A1, MIR9-1HG, ELOVL6, PRB3, CENPVL1, RP11-141O19.1, DQX1, CAPG, CDCA7, RNASEH2A, LLGL2, P2RX2, RPL17P20, CHTF18,
FGF17, GARIN1B, ADGRG5, FOXH1, ALOX12B, CDH1, RP11-168P6.2, GRIK4, UBE2C, NYAP1, KNDC1, RP11-88I21.1, CELF3, MROH3P, RIPPLY2, TMEM132D, NUTM1, TTLL4, NINL, SLC6A7, KLC3, DLX2, FGF4, ALG1L7P, SELENOV,
P3H2, STX3, CABS1, EEF1A1, RP11-34P13.15, CNGA4, AADACL3, EPHX3, NONO, CLDN7, CDC20P1, CDCA5, GYG2, RIT2, RAD54L, STRA6, GALE, MATK, CNTNAP2, LRFN2, CGN, RP11-599J14.2, C16orf96, STMN4, NTS,
PCDHA2, MEX3D, YBX2, DRD5, PASK, RBP1, SMIM24, EMID1, GRP, DPEP3, CDH3, FZD10, VRTN, VANGL2, PALM3, AMH, ZNF165, RP11-147K6.2, NKX1-2, MAST1, ANKRD33, ARHGEF16, HSD17B14, DUSP5, ST8SIA3,
PRR23D2, ZNF581, KDM1A, SV2A, CORO2A, SBK1, DKKL1, PDE6G, FGFR4, LZTS1, SNRPA, CDCA8, SSRP1, GAPDH, CDCA4, DDX11, MAGEL2, CRABP1, ZWINT, ACTG1, PKMYT1, RP11-22B23.2, HAUS1, MCM7, TUBB8B

Transcription factor: SP7 (Sp7 transcription factor)
